Gene set: CDX2
Species: Homo sapiens
Database: Harmonizome dataset JASPAR Predicted Human Transcription Factor Targets 2025
Description: caudal type homeobox 2. This gene is a member of the caudal-related homeobox transcription factor gene family. The encoded protein is a major regulator of intestine-specific genes involved in cell growth an differentiation. This protein also plays a role in early embryonic development of the intestinal tract. Aberrant expression of this gene is associated with intestinal inflammation and tumorigenesis. [provided by RefSeq, Jan 2012] (NCBI Entrez Gene Database, 1045)
Link: https://ncbi.nlm.nih.gov/gene/1045
Set type: transcription factor
Association: target gene-transcription factor associations predicted using known transcription factor binding site motifs
Measurement: association by computational motif search

Genes (2500):
ZDHHC4 H4C15 GSTP1 OPN1MW3 H3C7 MTO1 CGAS TLCD3B MAPK7 PPP1R15A GALNTL5 CRLF2 TTC1 ASDURF SYT17 CD163L1 TRIM15 SPATA31A3 RB1CC1 GYPE PCDHGA5 OR8U1 TMLHE MS4A12 VN1R5
MLST8 MED21 CLDN23 CD160 HTR1F H2BC4 SRRM5 OR5I1 GPR65 SLC25A46 PRR20E TM6SF1 COQ10A DUS2 DRC2 PSKH2 HBB POLR1B CLEC1B CLEC4G REPIN1 OR4L1 HOMER2 ITGB5 SLC39A10
OR10G8 ABCA6 GOLGA1 SLC26A7 TVP23C-CDRT4 ERICH2 KLRC2 MIER3 ABCA9 BAAT IRF1 OR8H1 MAGED2 OR4K14 ARL4D KLRC3 OR2L3 MBNL2 HLA-DQB2 MRPL37 ABCA10 GABRA2 TMIGD3 ARMH3 TOR1AIP1
DEFB131B XPOT ECSIT CR2 KANSL1 CD1E RNASE9 AASDHPPT TJAP1 ZNF397 OR6C6 DCAF11 BCL11B NPIPB7 TTI2 PRDM9 RNF128 SLC1A4 DDX19A EYS AGR2 GPR149 TGFBR3 SYT1 ZNF546
FAM25G COPG1 TRIM49D2 ULBP2 ASB11 ST3GAL4 PCDHA6 ZSCAN9 RGS18 ZIM3 GALNT3 OR6C3 EFCAB9 LRRC30 MCTS1 EXO5 MYLK4 SMUG1 PCDHA10 LRRC31 OR2L5 PCDHB7 PLA2G1B DRICH1 FAM246B
SDHAF1 VPS72 RPGRIP1 TMEM98 OR14A16 ZNF430 SF3B2 DEFB131A CENPS-CORT TDRD7 DEFB109B UGT2B10 TCEAL6 PFDN4 UBN2 PACRG GNAT3 OR1L8 IL36RN CSN1S1 TLR1 H2AC11 PELI2 CUL4B OR56B4
RBM33-DT MGAT4C OR9H1 PHOX2B CLRN1 KRTAP20-2 SH3BP5 NFKBIZ CXCR1 RSBN1L SELENOP DLC1 TYRO3 OR6C68 SPRR2E DPPA2 BCHE OPRPN COPS5 CRTAM SCN3A FKBP1B WDCP DPP10 CLASRP
SERPINI2 HMGCL KLHL6 OR51L1 ZSCAN16 BPIFA1 CABS1 TRIM43B SPOCK1 PCDHA4 STK17B OR3A1 OR4F17 BORCS7 VRK1 SLAMF7 PRDM7 ZNF500 PLA2G4C PIWIL3 ZNF713 GPT2 FRRS1 PKD1L2 RNF114
SPATS2L HLA-DQA2 ZNF547 FKBP6 SOCS4 MC5R EBLN1 LRRTM3 VNN1 NEB SLU7 GSTO1 CP SLC2A11 PCDHA9 IDO2 OSBPL10 MAGEB18 TAS2R20 GLYAT ADH1A RIMBP2 ROS1 NDRG1 DEFB108B
INPP4A CLPSL2 TLR6 ZBTB1 CTAGE8 MMP12 PRPS1L1 TAS2R42 TRIM43 RAB37 LRRC19 TFEC ALOX15B SLC5A12 LIPI SEPTIN8 TMEM214 SSR3 TAS2R8 ZNF136 NPIPB6 GLMN FANCG TMIGD1 MPZ
ITSN1 CLEC2D CPAMD8 CLRN3 CTAGE15 DEFB112 OR8H2 CMC4 CEP44 PRL OR5M3 CAVIN4 MRPS11 MRPL46 PCDHA11 PTCRA MAT2B E2F4 PLN HMSD PDHX VPS25 FGA OR6C70 IFNL1
LIPM OR2G6 OR10A5 OR2L2 LRRK2 ADAM21 SYNJ2BP SLC6A4 YJU2 TSHB EXTL3 IL22RA2 UGT2A1 LY6G6F ZNF24 HLA-G APBB1IP VN1R1 HNRNPH1 FOXR1 SUCNR1 ANTXRL PIAS4 SNX31 B4GALT3
TECRL PDHA2 PSMA6 OR2F1 RFC3 APOL3 SLF1 PCDHA8 ZNF705A ARL14EPL ZBTB33 TOX4 TRIP4 PCLAF PRDX5 NOL6 FKBP7 WFDC11 EXOSC8 MYH15 EIF3C GIPC3 CACNB3 PGLYRP2 SPESP1
COL5A2 TRIM50 FOS KLK14 PHYH DNM1L MTRFR OR10J1 FUNDC2 ZNG1B HSD3B2 SLCO1C1 LONP2 CYP4X1 SRARP AGR3 EIF4EBP2 IFNA1 ANKRD42 METAP2 HTR3E DUSP28 GARIN6 LRRC2 GOLGA8B
KRTAP2-3 ATP23 MAP2K5-DT EVI2B TRIM36 ANXA10 MDFIC2 PLPPR2 ITLN1 ECT2L ADAMTS12 JAKMIP2 OR8I2 SNRPN GYPB PCNX1 EQTN CRISP3 OIT3 COQ5 CHMP7 PFKFB2 ARL14EP TBC1D32 HNF1A
SLC38A1 NAE1 PLEKHA5 OR5L2 ANTXR2 CRISP1 LGALS3 SMR3A DDX60 SERPINA3 BFAR PARN ABCB11 PMP2 MYOT CFH PTP4A1 AKAP7 MEI4 ARHGAP5 LPCAT3 NANOS1 EFCAB5 CHORDC1 CPE
CRYAB ITGB6 PTPRU SIKE1 CELF2 MGME1 EIF2S3B LYZL1 KCNK2 DNAAF4 GLYATL2 SAMD7 CATSPERT SLITRK6 OR4N4 OR4N4C HEPACAM2 TMEM178A GALP SPINK1 RBMXL2 CRYBA1 MYRFL SPATA31A1 SPATA31A5
SPATA31A7 PCNX4 MAGEB3 PTRH2 RBM7 THSD1 TMEM202 MNS1 GIMD1 OR13A1 OTOGL ITGBL1 GRXCR1 KAT14 ARMCX5-GPRASP2 TRIM59 OR52N4 VEGFD SLC40A1 BDH1 FZD6 IL2 HNRNPCL4 MBD3L4 KRTAP19-6
TCP11 BRS3 DUT PAPPA ERV3-1 PCDHA7 YY2 WNT2 OR5AK2 SPINK13 CAPN13 RNF6 REXO5 SPDYE3 DCN OR8A1 OR4F15 TAAR6 JPT1 CLCA1 DYRK1A ACSM6 NME9 RYBP ANGPT2
LRRC37A3 ZNF596 P2RY12 KLRC4 EPCIP RPL21 DNAJC12 PCDHB4 OR51A4 NENF CYLC2 RBSN CDK1 CUZD1 IQCF3 TAB1 COX16 SYNJ2BP-COX16 ATP13A5 CTRC CARHSP1 TMPRSS11A CFAP68 OR2K2 AKAP17A
UFL1 WDTC1 MRPL50 GSDMB UHMK1 OR10G7 AFF1 MUL1 CLCA2 OR5T3 GPR34 PLPPR3 OR4K2 ATP5MC2 ANKRD30B CYLC1 CENPF SCN9A CCDC169-SOHLH2 SLC35G6 SPATA12 PP2D1 MACROH2A2 COL28A1 MSR1
BCL6 VAPB PTPRF GPR15 CARD8 BUB1B-PAK6 TMEM71 IZUMO2 GID8 DIO2 GLT8D2 HCFC2 NDUFA5 TMPRSS11F ARHGAP8 APOL6 POSTN RPL32 NPIPB3 NPIPB4 SLC13A1 S100PBP OR2T5 CCT2 GRAMD1C
LSM6 KRTAP19-1 SLFN5 BAZ2B GABRR3 ZNF664 AOC1 WNT16 XAGE2 SMR3B FXN FAM3C PSMC5 PCDHGA9 SHOC2 METAP1 HMHB1 PLCB1 OR12D3 GARIN2 PPP2R3B PTPRC ANKFN1 MPV17L TRAF1
LRFN3 EED MOK DGKB CPLANE1 KCTD15 LMAN1L BABAM1 NT5E YIPF4 PHYHD1 TATDN3 OR4B1 DEFB134 ANO5 ECM1 NCMAP SLC1A3 IFNA7 INSIG2 ZNF114 DOP1A HSD17B6 RGL4 ATP1B3
IRGQ TRPS1 SPATA21 CNNM1 SERPINA9 CDC73 INSL5 TARM1 HSFY2 TMEM232 PSMA7 TINAG NLE1 FASLG F9 OR2J2 PLEKHG7 TRIM51 CYTIP LANCL2 IAPP RANGRF GUCY2C TENT2 ZFP69B
SEMA3A GPHN ANKDD1B CCDC60 CCDC141 CYP4Z1 FAM135A FAM3B TNFAIP6 GKAP1 POU5F1B N4BP2L2 DUS4L MRPL40 CASP14 ATAT1 BMAL1 ENTHD1 GNAO1 PTTG1 PCDHGB4 SCML4 RIPOR2 MRPS30 ZNF483
GBP7 FABP5 ACBD5 OR8H3 RARS1 TDRD15 C3AR1 KNL1 TAS2R7 TMEM236 CAV1 OR8K3 HM13 MMP27 FOLR3 PYDC2 LCE1E DNAJC9 FAM177A1 SLC26A3 SLC9B2 TMSB4X CTNNB1 EPX STOML3
GJE1 TET2 STAP1 NBPF12 MS4A1 WDR74 RTRAF KRTAP24-1 ADAM18 ADH1B FIG4 ENTPD1 NDP OR9G4 MGAT4D ADTRP MAGOHB OR4P4 SAP30BP RECQL5 OCEL1 LRP12 ALG13 SSB APCS
SNCAIP SCGB2A1 AFF3 BPNT1 KCNJ6 TRIM69 ZKSCAN8 BTN3A3 PRAMEF1 PRAMEF2 CD200R1 CRISPLD1 SORBS2 RAP1B MIURF EBAG9 SPATA31A6 NUP155 ZNF548 TRIML1 CAPNS2 HOXC12 TSPAN19 MAGIX TAFA1
MKRN3 PTPMT1 AREG PRAMEF7 DDR1 TTC17 BRCC3 FCAR FANCM CDPF1 UGT2B28 ZDHHC5 DHDH ECHDC2 SYCP2 DGKH TRIM48 PCDHB8 TP63 KCTD3 GNE KCNH8 P2RY10 SYT4 OR2L8
GALNT15 CC2D2B CEP70 FDXACB1 CRADD NOSTRIN PDE1A CCDC136 OR5W2 MRPL47 NDUFB5 KRTAP10-11 FANCD2 PCDHA5 MED13 PROSER2 CCL18 MYH4 RPS23 ITPR3 OR51G2 ARSL MALRD1 TMEM207 PLSCR2
SPDYE13 BIRC3 GNG2 SCPPPQ1 PCYOX1 AP1AR SCG2 HOXC6 OR2T8 RUNX2 GSN ESCO2 FCRLB CREBRF KRTAP20-3 OR10G4 GABRA1 CHAC2 TTC23L ASCL3 ANKUB1 ANKEF1 TYW2 PCDHB9 TMPRSS11B
KRTAP19-5 CYP4A22 CENPC RMND1 DMRTA1 NUDT19 MECP2 COBLL1 INSL4 EID1 VIPR1 FNDC7 PCDHB10 SRFBP1 OR51A7 USP53 NEGR1 RBM44 TTR CCDC77 TFG DTNA PCDHB11 TMCO2 PPRC1
SLAMF6 PAGE2 PAGE2B KRT20 MGAM SENP6 DCX OR1N2 DCAF8L2 OR4C45 TMEM81 RPL37 SNRNP200 ATCAY SPINT4 POU6F2 PCDHGA7 ZNF251 CD84 ETS1 ASB17 BCKDK CLDN10 ARSK SKIC3
LRRTM4 GK5 DHRS9 CRYGS TRO INTS6L GALNTL6 OR2A2 CEP290 SEC11C AMTN RBP7 TAF11L12 OR5V1 OPN3 TAS2R10 RHOT1 DEFB113 ACE2 HSD17B3 NDE1 MARF1 LDHD ABHD5 TAFA4
APLP2 ICE1 ZNF189 ZDHHC23 FAM228A CTSK PI4KB KIAA0586 ZNF532 TAF7L OR10H2 OR8U3 FEM1C UFC1 DNAJC16 CASP9 CDY1 CDY2A FAM240B RNF215 KCNJ8 OR5K4 BTNL8 MED23 TAAR1
NAA20 NRG1 FETUB SPACA4 OR5T2 KRTAP4-3 CPA2 PCDHA2 NSF SETD1B AKAP14 AMPD1 TNRC6B NVL LALBA KLRC4-KLRK1 DEFB132 PTPN21 ZNF687 PCDHA1 CASQ2 DUSP12 CDH19 GAPDHS SLC38A11
ABCG1 ZNF813 ZNF705G SPATA31D1 CARD6 FAM229B ACSM4 GRIA2 UMPS ARL13A ACKR4 GMNN SLC35A1 OR8G1 IFNA6 ACTR6 GJA9 TUT1 MMP13 THEMIS LPL BCL2A1 OR51M1 TMEM17 ZNF117
DPRX C1QTNF1 EXOC1 PLSCR4 RAD52 SCAP UNC45A ZNF451 PPP2R3A BTG4 GCM1 ACMSD MAP3K13 PRPSAP2 EPG5 TMEM242 UGT2A2 RBL1 GOLPH3L OVCH2 BHLHE41 ZNF518A CFHR5 CAPN7 NEUROD6
MYL1 TNFSF4 AQR RGS1 LEUTX DEUP1 TNPO1 ADH7 ERC1 RNASEL CCDC39 KRTAP13-4 NMS CHGA UNC13B PRRG4 OR2C3 KRTAP25-1 RPF2 PCDHB5 TEX101 SCRN3 CIRSR OR2A25 CNOT10
TTC39C KRT23 GPR22 PCDHB2 CCNB1IP1 XAGE5 RSPH4A ZNF474 ZNF475 TRPC6 PCDHGB7 DCPH1 LILRB1 HYAL4 GPR21 TRIM74 PRRX2 PSMD7 TNFSF18 OR5K3 ARHGEF2 GTPBP2 TIMELESS IBA57 RRAS2
CDC5L ZNF208 CXXC4 SEMA6A PABPC3 OR6C65 CDKAL1 SYNPO2L CDCA4 ATG4D OR5D3 RPL38 SLC6A16 RAB32 ALAD SIL1 GMEB1 DTX2 LURAP1L TAF11L11 ZNF426 DSCAM IFNA21 KRTAP2-2 PGCKA1
ATP6V1G3 SPINT1 BIRC5 RYR1 FKBPL OR1R1 RPL11 FAM186A RNF138 CASP8 NFKB2 CRYBG1 EPCAM GTF2E1 STPG2 FIP1L1 PEX11G LAIR2 CCDC159 OR4D9 RASAL2 TLR3 MORC1 CFAP73 APEX1
ALPG PFKM OR8J2 EIF4B CFAP221 ADGRF4 GCNT1 TAS2R13 IFNA16 ARF1 ANKLE1 KL COL14A1 MYRIP SCARA3 ASB14 PPP1R3A RMDN1 CD83 WASF3 DMAP1 CLDN12 MAGEA9 FAM240A FAM170B
F13B MESP2 OR51F1 SLC12A3 EPC1 HPGDS RPL15 CEACAM21 IFIT2 OR4F21 SAMSN1 BRIX1 SPATA31G1 CFI NSUN6 ARL5B IL9 TSPAN6 AMELX FOXG1 ZACN IRF8 OR10S1 RORA GAGE12B
PTPRZ1 OR5M8 RAP1A AGL AP3S1 RSPH10B2 DEFA4 RAB14 ERMARD DYNLT2 CD4 SENP8 FERRY3 HELQ MRPS18C OR6X1 SULF1 ZFY NEIL2 IL31RA H2BN1 PPCDC CLEC4F RELB OR6C74
POLR2D PRMT6 NSRP1 CDK16 BOLA2B COX7B2 LEMD3 C1QTNF2 TCAIM DNTT DMRT2 IRAG2 PEX7 AKR1C1 OR4D10 ZNF215 SMIM10L2B TARP SERPINB10 G2E3 CYP3A43 TANK MAGED1 ADPRH OR5AP2
F5 CNTN6 TFAP2D CDC6 H2BC11 APELA DUOX2 DUOXA2 CLCN3 TMEM154 OR52E4 CAP1 EPGN ZNF679 CNOT2 DNAJC6 SLC10A5 OR5M9 PPY COL21A1 PROSER1 CD46 ACTN2 MED6 STAT4
NIPSNAP3A IDS UQCRB TTBK1 TMEM186 EFCAB10 KDM2B DDI2 MGST3 VLDLR CD53 SLC8A1 SLC25A2 BLK UBTFL1 RGS21 ZNF175 AADACL3 LUM RPN2 WASL PRKAR2B FGF13 KANSL3 FER1L5
SLC19A1 TNFSF13B PATE1 USP47 TNFRSF19 SPDYA SPATA16 ST18 SMOX ZNF791 ALDH8A1 TFAP2B KCNN4 MOGAT1 TPSB2 CASP5 DOC2A OR5D14 BMX OR4C46 GGPS1 HIKESHI SLCO1B1 IARS1 CLEC9A
ATF7IP2 TMPRSS4 WHAMM TMEM140 SMG8 TAF5 CIITA PALMD NLRP1 DYNC2H1 OR14L1 TYW1B TLR7 DNAJB14 OR4S2 DHRS2 ZNF575 TRMU AUH MRPL39 SLC25A48 EMC7 ODAM DAAM2 SPATA31D4
SPATA31D3 GPR162 CXCL8 OR13D1 SLC36A1 MS4A18 DEFA1B DEFA3 DEFA1 CCZ1B SFI1 APOBEC2 ANKRD55 UNC80 OR5M11 EMCN LTV1 CTSV DIMT1 IPO11 TEKTL1 IRF2-DT KLRK1 OR10C1 KLRB1
MC3R DIDO1 A4GNT SLC25A38 STEAP2 SPARCL1 POLG2 FAM114A2 MFAP3 PWWP3B DRC8 PIKFYVE DMGDH WFDC10A SRPRB LRRC53 KIFC1 SPINK5 FGFBP1 PRAMEF26 B3GNT6 LMNB1 HJV INKA2 MYOZ2
DGCR6L WDR49 SLC5A5 RTTN ABI2 OR5L1 TRPC1 SPATA7 CENPVL1 GJB5 PRAMEF10 G6PC2 TAB3 THRSP OR52B4 OR6A2 NFATC4 GSTA3 SRSF3 DBI MGP ZNF852 OR2Y1 SEC62 PHF24
IL20 CPNE2 OR4A5 OR52P1 RFLNB NOTO RHOH MTRF1 PHLDB2 KRT31 RALYL KLRF1 GPRC5D PAMR1 POLR3G GRAP2 TGM5 THSD4 CFAP141 PDE8B TASL PLIN1 GTF2F2 DYNAP SLC11A2
TMEM156 MIS18BP1 GRPR TPD52L3 ARHGEF7 C1QB HTR4 EIF1 ACOX3 ANKFY1 RPL14 SOCS2 OR52E2 PPARG RCBTB1 RPL35A AGTR1 SLC26A4 NANOS3 ZNF519 CYSLTR1 TRAPPC3L SETDB1 LAYN H2AL3
COMMD2 ARTN PXDNL TBX22 RFX5 LYRM7 PSMD14 PGAP6 GPR42 PAICS RAG2 NAPG CA1 CPLX4 CXCL13 GHITM WFDC13 RHOF MYH10 TM7SF3 STX7 CLDN8 HINFP SSMEM1 LRRTM1
EIF2AK1 USP7 AMBRA1 GPR33 PDE4D ZFAND6 RNF212B OR5H6 SPRR2G NIM1K VWA2 IFNAR2-IL10RB CA3 PPP1R2B RPAP3 PKN2 ANGPTL3 TJP1 OR2A14 UBE2E3 PAPOLA CCL7 UBASH3A DEFB119 RBM25
ERGIC2 PLAC8L1 KCTD18 DMBT1 PRR23D2 TRPM8 MRPL44 AGO3 GEN1 OTULIN-DT OR51B2 CCNYL1B H1-7 DAW1 FMN2 EIF3F LINC02762 ISY1-RAB43 AK9 HIPK1 LPAR4 TRIM60 MAP10 INVS MGA
KRT35 WTAP SPNS1 EFCAB8 RNFT1 UGT1A1 GOSR2 SERPINB13 ZNF549 CENPN ATP6V0D2 GLRX5 DCLRE1A DLGAP5 MBD3L5 BAG3 MYH8 RRP7A FGF12 IL17RA FZD10 INPP1 MC2R EYA4 OR6Y1
MYADML2 PARP11 FPGT-TNNI3K SLITRK5 PCDHB12 NAA16 UTP14A LIPH RALGAPA2 MRLN KISS1R OR56B1 ZFHX3 GPR6 SLC9A1 ST6GALNAC5 IMPG2 ZDHHC7 FOXP1 GFRA1 NBDY KBTBD12 PTPRD OR7D2 ELMO2
FAAH2 ARHGEF10 PPP1R12B VTA1 ZNF224 OTOL1 ADAMDEC1 VDAC2 NPEPPS KRTAP7-1 DYNC2I2 IL26 ARPP21 GEMIN2 PTP4A2 FBXO8 ORAI1 ZNF766 YAE1 OR2D3 SIRPD ZNF470 NUDT10 WWTR1 SSX4
MYPN HEMK2 SMIM31 TSFM SPTA1 TMEM216 FSIP2 LTA4H XCL1 ZC3HC1 HSPB3 RRAD HMGCR RIMKLB MBOAT4 MTMR2 OR5D18 DEFB105A CHURC1-FNTB PTGR2 NADSYN1 DHCR7 ZNF320 RIT2 LEKR1
OR51E2 OR51C1 EZHIP DDX6 KRTAP9-1 MAGEB10 SIN3B PDE6G ELMOD3 HIGD1C EXOSC3 TOMM40 SHQ1 SELE TDG UQCC6 BSPH1 PPT1 SLC16A6 RAB6C KLHL4 ALKBH8 ENPP3 RBM10 FAM227B
FCRL5 SRGAP1 VCAM1 TNIP3 ZRSR2 CTXN3 RSPH9 SCG5 KRTAP20-4 CLEC18C GLIPR1L1 NEDD9 PSEN2 UGT2A3 PITRM1 AKR1C4 GSTA5 DMXL1 FCSK MBD4 PDZD9 OR13C4 LRR1 ZNF99 UGT8
CHRFAM7A TLR8 MGST1 BCKDHB INTS8 KRTAP20-1 XIRP2 OR6C76 KIFAP3 ZNF800 PAN3 PINK1 CDK8 SIRT5 LRRD1 UFM1 PSMC2 HOATZ GKN2 RHBDD2 FBXL22 AMBP PLPPR5 HAO1 COX5A
PRPF38B RLN3 FAM168B TCF7L2 LYRM9 USP29 OR1B1 DEFB114 ITPRID2 METTL2B KRTAP6-2 IL17F OGFOD2 HAVCR1 MYOCOS CD226 ACBD7 PDPK1 EFHC2 OR4A15 STEEP1 PHF20L1 PIAS2 TECTB FKBP3
SORBS3 NUP205 CCNB3 RABGAP1 WASH8P MAGEB17 TXNIP KHDRBS2 EP300 MUSK COL19A1 ITFG1 CCDC179 ZNF730 SLC16A4 DYDC2 ITGA1 PELO PCDHGA2 PRAMEF12 ZNF17 OMG KDM5A BZW1 FER1L6
PECR FAM47C ZNF878 TNK1 RNASE2 RECK PLK2 PCDHA12 DDX49 HADH SULT1E1 UGT2B15 PRAMEF6 TUBD1 LRIT3 RBM11 OR1A1 SPRY3 FMC1-LUC7L2 RAMAC P2RY2 PSMC6 SPON1 PARP8 KIF20B
ZNF366 ELF3 CALM1 TIRAP ATXN7L3B OR2B3 ANO6 SPATA19 PHC1 ZNF462 EXT1 ENAM ITGAX STX19 LGALS13 SCN8A SULT1C3 OR4N2 GATB NPNT OSGIN2 ZNF585A GCNT2 CCR5 OR4D6
DCLK2 WNT2B ANO3 CHAMP1 LRIG3 KRTAP22-2 MAP9 TRIM51G CALCB RPS20 MYEOV NAV3 ATXN7L1 ZNF682 ARMH2 IFTAP SNX27 FER PCDHGA3 CDC7 BTN3A2 OR4C12 CCDC30 USP17L7 SMPX
COX18 OR7G1 FXR1 SDCCAG8 NR2C2 EIF3B TCHHL1 GABRA6 GLRA3 AKNA RXFP1 LARP7 OR4K3 PYROXD1 IGFL4 LGALS8 DMRTC1B RWDD2A OR13G1 FAM156B OR7E24 ARHGEF9 SNRNP35 BEST3 EFCAB13
CNIH4 UHRF2 KCNJ2 B9D1 TIGIT SLC25A26 ZNF723 RNGTT FITM1 GPR171 AMHR2 DNAJB13 KRTAP13-3 PKD2L2 NFILZ ZNF396 RPS6KA6 IFNB1 TCTN2 IFNA14 CRB1 CPB2 PMS2 AIMP2 ESS2
RGPD8 DYNC2LI1 PCSK2 RFC5 SPTLC1 ZNF706 PRPF3 STEAP1 SLC4A9 ZNF507 CCIN SPAG4 SPATA31C1 SNRNP48 OR2L13 ABCC10 IL12RB2 TTC12 TICRR TMEM88 CBL ZSCAN5B SCIMP ZNF350 MINDY4B
NRM TCEAL4 PLAAT1 DDB2 KCNJ1 CT83 ERVV-2 LGALS1 CA13 ZNF43 KLB DUSP14 PDIK1L PROX2 TXK MED11 NDST4 ANXA3 NAB1 ZNF577 A2ML1 LMO7 PSMB2 TIMM9 CER1
SLC35C1 MCF2 FIGNL1 RRP1B TCERG1 CFAP43 ZFP30 TSPAN3 KRT84 LMOD2 ABI1 LYPD5 ZNF283 OR4K17 SPC25 PLEKHA3 MCM5 SLC46A1 GTF3C6 TBC1D2B KIDINS220 HELLS ZNF623 ZC3H12B ZC4H2
SDSL IL2RA RHOXF1 MAP1LC3C ITK TEC TNPO2 VEPH1 OR52R1 NPIPB9 FOLR2 ZC3HAV1 RAB5A EFHB MMACHC UBE2L5 SLCO1B3-SLCO1B7 ATP2C1 ARMC8 TAFA3 L2HGDH CSTL1 ATXN1L TARS2 CCT6A
PSPH TEKT5 CLEC2A DCUN1D1 MCTS2 SPRR2A ZUP1 SLC71A2 FPR1 GIMAP2 CEP85L ACSS2 OR6B1 PTPRB IBSP TAS2R50 GRB7 IFNA4 TNFSF15 EIF5 EPYC HSPD1 CDKN3 ZNF205 SPATA17
OR2M3 PRB3 OR2G3 MARK1 SBDS TRIM64 ZNF285 OR1L1 RTCA KRT28 EFNA5 ZSWIM8 NDUFC2 REG1A PCSK1 GDI2 HNRNPC ACADM SNAPC3 SLC38A3 TASOR2 RBM27 CDC14A UPK1B NRAS
RAB30 NEMF CAPZA2 OR5A2 OR8B4 IFNA2 RNLS HVCN1 MTMR9 ZNF85 CYB5R4 RAP2B OR4F29 OR4F16 SLC2A3 CASP1 BNIP2 OR2A42 ZNF718 MPHOSPH9 KRTAP5-2 LEPROT IMPG1 DUSP19 OR12D2
BRIP1 PCDHGA10 FKBP14 DNAJB9 THAP5 PNPLA8 PTPRM DEFB104B H2AC4 HSPA1A STXBP3 NUDT12 COPE FOXD4L1 NLGN4Y KLHL15 ZNF521 FCGR1A NUDT4B METTL14 TIA1 MYO9B HAUS8 C4BPA OR5M1
FFAR4 SMIM19 TOM1 TMEM37 ADGRF5 FBXO38 OR52N5 TLK1 NOX4 BABAM2 TRIM13 SUCO CYP3A4 ETV1 SELENOI POTEB RBM14-RBM4 TTC14 ESD WDR44 OR1S2 ZNF705B SLC35A3 MYCN TMEM69
UXT CNEP1R1 PYDC1 RAD17 ERMN PPIG OR6P1 MTFP1 OR51Q1 SNX2 CALR3 ANKRD53 TMC3 UCN3 SPATA9 PRPF39 PIERCE2 MAPK6 ZNF217 SLC17A8 EEF1B2 NDUFS1 SIDT1 ILF2 SAMD9
URAD PAX9 NXPE1 SELENOV TIPARP URB1 PAFAH1B1 SLC30A10 KRTAP8-1 SPAM1 RBM12B AP1M1 SPAG1 BTBD3 SMIM35 RSL24D1 AKR1A1 OR2M2 ANKRD6 ASRGL1 FLRT2 FABP2 BMPER PPM1E TCEAL8
PCDHGB2 GSTA1 RRAGB H4C7 RCAN2 FAM234B ADAT2 PEX3 METTL25 SLC31A2 MAN2A1 HNRNPL RAB29 PREX2 CCDC14 PTH2R ALDOB H1-4 STMN4 TMEM268 PRPH2 ZNF354C LARP1B DYNC1I2 TUBA4B
RFTN2 NOL11 URM1 NRK TLR10 IFNK RPS4Y2 VN1R2 PRAMEF19 PRAMEF18 OR2T6 IBTK GET1 CTSS LPGAT1 DLX6 MINDY4 LYZL2 PSMD9 RNF220 FBXO47 SLC5A4 TMPRSS2 BIRC2 GSTA2
DEF8 SLC35B4 LRRC74A ANGEL1 TBC1D8B WASHC4 CLEC20A LRRTM2 CUX2 STX4 BSPRY NUDT13 ST8SIA1 KIAA0232 TMC1 HTATSF1 DCTN4 DBF4 DPT AP4S1 TMX2 MED19 PIP4K2C ITGA6 P2RY13
TMEM100 H3-3A REP15 CKLF TK2 CKLF-CMTM1 POP7 CCDC88C TMEM170A FABP4 RPL39 ARHGDIB PPIL4 MSANTD3 KRTAP22-1 CFLAR SMAD4 PHETA2 LENG1 PCDHB13 RACGAP1 CLCA4 PUF60 C1QBP BBS10
CCDC149 CYB5R2 WDR19 HTR2A UBR1 TDRD12 GTF2I CES5A MTERF3 C1QTNF3 ZFP14 OR2A1 RPL27A TRIM66 VAMP8 HIF1AN TGFBR1 ELP5 AMBN ZNF765 COX7A2L ITLN2 PARL PPIAP39 COPS7A
ALDH3A2 ASTE1 AOX1 SPZ1 RBM26 SLC9C2 CALU NDUFS4 ASB5 PDK4 COQ2 EIF4H RETN OR5A1 RHOJ CDADC1 CFAP206 STK31 CHD9NB HLA-F CLEC1A POLK CYP4F2 TOP2A KRTAP19-7
RASL12 KMT2E KBTBD13 ARL6 OR51A2 NSG2 UGT2B7 JMY ZFYVE9 CNPY3 BIVM-ERCC5 BIVM PRKAB1 POGLUT2 OSBPL3 RFESD OR4C5 ACVR1B RPL30 OSTN OCRL AGTRAP SAMD9L FCHO1 CWF19L2
ZNF782 TBC1D22B ST3GAL5 NHLRC3 FYCO1 RGS4 DNAH10 RNASE7 PKD1L3 CWF19L1 GUCA1C MIER1 DNAI4 ARL6IP5 WIF1 ABCA8 SAPCD1 RHCE CHMP2B FAM32A LMO3 FAM170A FMNL1-AS1 ZNF680 KCNMB3
IZUMO1 HAUS1 ATP5F1A AMY1B SUMF1 SEC61A1 PCDHA13 LIMS3 SERTAD4 GRINA NRN1 YPEL5 MDFIC TSHZ2 CFHR3 DTYMK ABI3BP ZNF883 COL4A6 COL4A5 CDK12 LAIR1 TAS2R38 TAB2 TVP23B
LCE2D ECM2 FKTN YTHDF2 TAF1C GTF2B ENPP2 TAF15 IER3 TRIP10 TAF1L OR10G9 EPS8 TM4SF4 TMEM191B MRRF LYZ ZNF674 TENM3 SIRAL2 REX1BD PRIM2 OR51B4 GADD45B WLS
ANKH ITGA7 BLOC1S1 VGLL4 CCDC28A FBXO22 NPAS1 PPARGC1A KASH5 MAPKAPK2 TNFSF9 LRIG2 MAGEA12 CSAG1 LRTM3 ZNF22 NABP1 TLCD4 SDCBP TAAR9 ZNF875 OR51V1 PLGLB2 MMP1 HIPK3
NHSL2 KCNN2 MPIG6B PFKP STXBP5 MRPS23 FEZF1 WDR41 NEXN PDZD2 LDAH PLGLB1 CYP2C8 CASC3 ZCCHC8 SPACDR OR8D2 TRIQK OR6F1 AGGF1 RASSF9 ARRDC2 ALX1 BTLA ECD
VSTM2A CWH43 BRPF3 PLEKHM3 TCF20 HMGCLL1 H3-5 DPM2 DNALI1 ARF5 HEXA OR1S1 CFAP161 ERLIN1 SLC25A21 LCE2C DIAPH2 S100A7A BEX4 WDR17 RGL2 GPR151 SNX12 KIF2A CIB3
DDX56 PATE4 B3GALT2 MSANTD3-TMEFF1 PCDHGA6 DNASE2B RBP3 SPAG16 AKR1C8 METTL3 SAP30 ACCS SLC7A9 HTR3A GNS TBC1D30 CYP2S1 CEMIP EEF1E1 ELAVL2 RAD51D FNDC8 RNF150 CCR5AS SETBP1
RHAG DENND1C XCR1 DHODH RIOK1 TGFBR2 GRAMD1B UGCG PSMA4 CCDC34 GADD45G PTPRG DNAH12 GNL3 TAC1 EXOC6B FBN2 OR6K6 ELOF1 ICOS DRD3 PHF11 MGAT4A AGA EEF1AKMT1
MRAP2 ADCYAP1 PTTG2 CD33 PAGE5 PPP1R13L CFAP299 POLDIP3 SPDL1 VPS45 POLR3E NHLRC2 PBK LSM5 SPACA7 SFT2D1 CAMK4 TNFRSF11B LIPK ZNF391 POLR3B PLPP6 RRP15 SUMO4 PTPN22
